Set: MP_ROUND_SNOUT
Species: Mus musculus
Database: MSigDB 2026.2.Mm, Mammalian Phenotype Ontology
Description: appearance of the anterior facial part of the face or muzzle containing the oral and nasal regions is more circular than usual
Exact source: MP:0030188

Members (5):
Prkra, Ids, Csf1, Irf6, Bcl2
